Gene set: Alzheimer's Disease_CNS - Brain - Hippocampus (MMHCC)_GSE1297
Species: Homo sapiens
Database: Harmonizome dataset GEO Signatures of Differentially Expressed Genes for Diseases
Study: GSE1297
Link: http://www.ncbi.nlm.nih.gov/geo/query/acc.cgi?acc=GSE1297
Set type: disease perturbation
Association: gene-disease associations by differential expression of gene following disease perturbation
Measurement: gene expression by microarray

Increased expression (300):
GRSF1, MTDH, YIF1A, TYW1, SSR2, MFAP1, GALNT1, ASB1, MCM9, LSM14A, SLC35F2, GAPVD1, CTNNBL1, UBE2D2, PNPO, COMMD9, LUC7L2, BGN, ZNF43, ITPR2, OSBPL2, C11orf68, TIMM17B, SF3A1, CRTAP,
ACTR8, GOLGB1, SYF2, WDR74, TARDBP, PSMD7, CTBP1, ERF, DBR1, PDCD4, PMS2P2, NUP107, GOLGA5, GPR107, BTG3, MPI, DENND4C, PINK1, NSDHL, PHKB, USP19, ZNF24, RPS20, UBE3C, ZNF778,
TRIM44, PDE8A, MTF2, DHRS3, LIN7C, DHX29, POLR2I, STS, BCKDK, LYRM1, DPF3, PABPC1, ZNF267, ZFAND3, NOVA1, ITGB3BP, EIF4E2, PLEKHO2, RIOX1, TLK2, RPRD1A, TBL1X, ZDHHC17, MAP3K4, COPS7B,
SCML2, GSDME, TNIP1, USP48, DUSP7, KCTD5, RAD54L2, SEC63, AQR, RUVBL1, RHOQ, PDCD6, PIK3C3, MBD1, CKAP2, DPP8, MTFR1, PCGF3, EIF2S1, KLK2, CSTF2, SLC35A2, AGTR1, PTAFR, SFXN3,
CREBBP, TK2, PTBP2, NUP98, SFXN1, RECK, ALG13, CFHR2, SLCO2B1, SIK3, USP5, RPS10, LRRC8D, TTC28, COPZ1, C1orf116, LARP1, AKT3, ARHGEF11, GBF1, ZNF140, PIP5K1A, CCL23, EP300, PIK3IP1,
VCL, ZC3H3, MET, SORL1, ABCD3, DTX3, C1GALT1, ZNHIT6, ADNP2, ITGAE, PSMF1, EIF1AX, CSE1L, QRICH1, NCOA2, MANSC1, TMED3, ZNF250, PLXNB2, ZFHX3, DUSP10, TUBA3C, FLAD1, NID1, ST3GAL6,
EDEM1, GNAZ, UBB, PCGF2, MKNK1, MT1G, ZMYM1, RANBP3, NAPA, ALG9, FBXL5, HLA-DPB1, MYCN, TOR3A, ELOVL5, DIABLO, PDLIM7, IFT38, ADD1, TEX10, PXDC1, RWDD3, RPS6KA5, CSNK2A2, PPA2,
ATRX, USP14, ZNF91, CLOCK, NKIRAS2, NECTIN1, RABL3, MFHAS1, KDM5B, USP1, KCTD9, DET1, CCDC51, PSMB2, TMEM11, PIGR, PPP2R3A, CDC42BPA, KIF2A, COMMD4, CCDC59, HDDC2, ZSWIM1, RAB11FIP2, PLD2,
SLC16A5, IL10RA, TNRC6B, DMTF1, ZNF350, C8orf33, OGFOD2, NXT2, IQCK, NBAS, NLE1, SPG11, GIPC1, ZNF281, HMGXB3, GOLGA4, CD2BP2, ZNF253, PSMD2, SAE1, CALM2, SEPTIN6, KHDC4, GABRQ, HLA-DRB6,
PTCRA, FKBP9, IKBKB, ARL5A, ZDHHC3, LUZP1, CDC42EP4, PBXIP1, TGFBR3, FTO, CDK13, IFT122, ZNF473, PDS5B, DRG1, SLC4A1AP, ZNF280A, PRPF3, MT1X, FBXL7, LTK, DDX56, MT1H, TTC17, HAX1,
ATP10A, C11ORF48, ZNF136, TRIT1, CXCL5, AMT, ARAP2, FRG1, RCL1, RABGAP1, UBE3B, MTRF1L, TRIM33, MRS2, PDGFRB, SMARCC2, TRMT61B, SF3B3, FZD5, DERA, ANGEL2, TNIK, MAN2A2, FRY, SEMA5A,
ZNF3, SNRPB2, GCDH, GPHN, MAPKAPK2, CMKLR1, ZFAND6, CLDN11, MGAT2, VRK3, TPMT, RMI1, EIF4E1B, PTPRB, HPS4, NAV3, RABGAP1L, PTPRF, NHERF4, GTF2H1, ZNF702P, LSG1, ZNF12, BCL2L13, VPS72

Decreased expression (300):
MRPL58, GNPAT, TUBG2, SKIC2, FASTKD3, COQ9, PNN, UTP25, DNAJC8, GOLGA1, ALG8, BCL2L2, CSNK1G3, MAK16, CLCN6, TUBGCP4, ZMYM4, MAPK14, SEC23B, AP3S1, GCAT, KDELR2, WFDC1, PUM1, MRPS16,
RB1CC1, LEPROTL1, ALDH2, CCNL1, KALRN, IFNGR2, DNTTIP2, SF3B5, CTSB, TYW2, SULT1A1, ACAD8, RCHY1, NDUFA10, ECH1, NOLC1, EPS15, CDH10, SERBP1, RTL8A, IMMT, PANK3, TM9SF4, IMP4, TNFAIP1,
ZKSCAN5, SCAPER, NPHP4, HARS2, ACO2, EMG1, YLPM1, DPM2, WDFY3, UBP1, CLIP3, ATG5, CAP1, QTMAN, TLE2, SKIC3, POLR3E, BAP1, TRAK1, COG5, FUS, TPI1, GLI3, B4GALNT1, ATP8A1,
LARP4B, TXNL1, ATP6V1D, HYPK, FLOT1, TOX3, DEAF1, HIGD2A, CYLD, STX1A, KIAA0232, WDR19, EFL1, POLR2K, THUMPD2, TSPOAP1, ETHE1, BCS1L, COL4A1, NEK4, TAF1D, PRPF19, GPX4, YIPF1, RAP1GDS1,
CRELD1, MAGED2, ERLIN1, HTRA1, NDUFB3, KIAA0753, PDHA1, SRSF4, SRSF7, TIA1, ZDHHC13, MC2R, IARS2, CPSF4, PCM1, KLHL3, MRPL15, DDB1, SLC43A1, TTLL12, APOOL, ATXN7L3B, C9orf78, ATF4, CFB,
ATP6V0B, CLINT1, TCF4, DNM1L, LRRC59, TSEN34, RLF, HEATR1, SLC61A1, NME6, RANBP2, RFC5, FAM162A, VAV3, TOR1B, PIP5K1B, SUMO2, UPP1, OGFOD1, EIF2B1, NME2, BLTP2, ARL1, ASCC3, GCH1,
TMEM97, FCER1G, TBC1D8, RFXAP, WDR12, CHRDL1, TM9SF1, RBMX2, CCNG2, R3HDM2, GNB1, ALKBH1, ANKRD6, CHCHD7, SEC31A, SLC25A6, GRIP2, FOXJ3, TRPV2, FRG1BP, LRRC41, PDXDC1, OR2S2, KIAA0319, SYNJ1,
XKR8, DNAJC9, KPNA1, SLC23A2, RGS20, GNAS, CCNA1, NECTIN2, RALGPS1, PRDM10, EZH1, FGD1, ABAT, PRPH2, AP1G2, UTP11, INTS6, PSTPIP2, RPL7A, FASTKD5, ECPAS, MIA3, MUS81, CA7, TTK,
CBX3, PUS1, PDC, AKR1A1, CCDC191, SH2B1, B4GALT2, GPLD1, DUSP6, EXTL3, TMEM242, SNX13, RGS17, MCM3AP, UFM1, TGDS, YTHDC2, SEMA6D, FSCN1, RAB21, TSPAN14, DDX47, PIP4K2B, NOL11, CDKL1,
LOC257152, SHC1, SLC25A38, BOP1, POLR2D, CINP, ZFP64, ALDH8A1, KLK10, NUP58, GLRX3, GPN2, UGGT2, TRAF5, ECD, SMCHD1, THOC2, RPP30, MPP3, PRR4, DNAJC24, UTP6, KLHL32, RPL32, ITPR3,
PLXNA2, STK24, USP46, CLK4, ACYP2, POLR3B, UTP14C, LHX3, TBCA, TMEM176A, AARS1, KRT83, ECHDC1, COPA, PPP2R2B, GAD1, HDAC6, TRAF6, SLC25A28, POLR2G, RHOBTB1, TBK1, PPP1R16B, NECTIN3, STUM,
SLC35D1, WDTC1, KLHL22, PTOV1, NKAIN1, DMD, BABAM2, RGL1, CDCA8, ABCC9, CAPRIN2, ANK1, E2F5, METAP1, R3HDM1, POU6F1, RGS19, SEMA3F, ADORA2B, TBPL1, RBFA, SUPT7L, NCLN, NPRL3, SCMH1
